Organism: Rattus norvegicus
Source: miEAA, GO Annotations indirect mature

microRNAs (1):
rno-miR-31a-5p

microRNA set: positive regulation of interleukin-1 alpha production (GO:0032730)
